Organism: Homo sapiens
Source: Harmonizome dataset DISEASES Text-mining Gene-Disease Association Evidence Scores
Set type: disease
Association: gene-disease associations from automated text-mining of biomedical literature
Measurement: association by text-mining

Genes (84):
- TRIM21 (tripartite motif containing 21)
- RO60 (Ro60, Y RNA binding protein)
- MX1 (MX dynamin like GTPase 1)
- HLA-DRB1 (major histocompatibility complex, class II, DR beta 1)
- CHST11 (carbohydrate sulfotransferase 11)
- SNRNP70 (small nuclear ribonucleoprotein U1 subunit 70)
- CXCR3 (C-X-C motif chemokine receptor 3)
- EMCN (endomucin)
- CD4 (CD4 molecule)
- CHSY1 (chondroitin sulfate synthase 1)
- C4A (complement C4A (Chido/Rodgers blood group))
- OR2Y1 (olfactory receptor family 2 subfamily Y member 1)
- NLE1 (notchless homolog 1)
- CXCL10 (C-X-C motif chemokine ligand 10)
- TNF (tumor necrosis factor)
- RNASE7 (ribonuclease A family member 7)
- CALR (calreticulin)
- CLEC4C (C-type lectin domain family 4 member C)
- TNFRSF1B (TNF receptor superfamily member 1B)
- TREX1 (three prime repair exonuclease 1)
- CXCL9 (C-X-C motif chemokine ligand 9)
- ICAM1 (intercellular adhesion molecule 1)
- CERT1 (ceramide transporter 1)
- ATP12A (ATPase H+/K+ transporting non-gastric alpha2 subunit)
- ATP4A (ATPase H+/K+ transporting subunit alpha)
- CD70 (CD70 molecule)
- ANXA11 (annexin A11)
- GZMB (granzyme B)
- GBP1 (guanylate binding protein 1)
- MAP9 (microtubule associated protein 9)
- KRT15 (keratin 15)
- C1QA (complement C1q A chain)
- SELE (selectin E)
- HMGB1 (high mobility group box 1)
- SRGN (serglycin)
- ANXA1 (annexin A1)
- MBD4 (methyl-CpG binding domain 4, DNA glycosylase)
- IL17A (interleukin 17A)
- HLA-C (major histocompatibility complex, class I, C)
- DYNC1I2 (dynein cytoplasmic 1 intermediate chain 2)
- CABIN1 (calcineurin binding protein 1)
- NCAM1 (neural cell adhesion molecule 1)
- ITGAX (integrin subunit alpha X)
- PDE4B (phosphodiesterase 4B)
- EEA1 (early endosome antigen 1)
- C2 (complement C2)
- C3AR1 (complement C3a receptor 1)
- CCL1 (C-C motif chemokine ligand 1)
- CD79A (CD79a molecule)
- EXO1 (exonuclease 1)
- PDE4A (phosphodiesterase 4A)
- CCL27 (C-C motif chemokine ligand 27)
- IL18BP (interleukin 18 binding protein)
- DCLK3 (doublecortin like kinase 3)
- CCR4 (C-C motif chemokine receptor 4)
- HAS2 (hyaluronan synthase 2)
- CCR8 (C-C motif chemokine receptor 8)
- FES (FES proto-oncogene, tyrosine kinase)
- CD83 (CD83 molecule)
- FOXP3 (forkhead box P3)
- GNLY (granulysin)
- CD68 (CD68 molecule)
- IFNA1 (interferon alpha 1)
- CD8B (CD8 subunit beta)
- CD276 (CD276 molecule)
- IFNB1 (interferon beta 1)
- S100A7 (S100 calcium binding protein A7)
- HNMT (histamine N-methyltransferase)
- GZMA (granzyme A)
- CD2AP (CD2 associated protein)
- C3 (complement C3)
- IL18 (interleukin 18)
- FASLG (Fas ligand)
- HSPB7 (heat shock protein family B (small) member 7)
- NID1 (nidogen 1)
- ADSL (adenylosuccinate lyase)
- IRF7 (interferon regulatory factor 7)
- IRF5 (interferon regulatory factor 5)
- LAMB2 (laminin subunit beta 2)
- NFAT5 (nuclear factor of activated T cells 5)
- DSG1 (desmoglein 1)
- TYK2 (tyrosine kinase 2)
- TNFRSF1A (TNF receptor superfamily member 1A)
- ACE (angiotensin I converting enzyme)

Gene set: cutaneous lupus erythematosus
A lupus erythematosus that causes skin lesions on parts of the body that are exposed to sunlight. (Human Disease Ontology, DOID_0050169)
